# Hypercalcemia

Organism: Homo sapiens
Source: Enrichr library PheWeb 2019
Set type: genes mapped to variants associated with a trait
Resource: http://pheweb.sph.umich.edu/

Genes (20):
ARHGAP42 ART5 ASTN2 ATOSA CASK CCDC86 CPEB2 CPVL DPT EPHA5 ETAA1 FBXO48 GMDS LRRIQ3 PDGFB PTGDR2 REG3G SLIT2 STK32A ZP1
